Compound: BI-409306
Species: Homo sapiens
Database: Probes & Drugs

Targets (6):
- APH1A (aph-1A gamma-secretase subunit): cellular pActivity 7.34
- APH1B (aph-1B gamma-secretase subunit): cellular pActivity 7.34
- NCSTN (nicastrin): cellular pActivity 7.34
- PSEN1 (presenilin 1): cellular pActivity 7.34
- PSEN2 (presenilin 2): cellular pActivity 7.34
- PSENEN (presenilin enhancer, gamma-secretase subunit): cellular pActivity 7.34
